Organism: Homo sapiens
Source: Harmonizome dataset GO Biological Process Annotations 2023
Set type: biological process
Association: gene-biological process associations from curated gene annotations
Measurement: association by literature curation

Genes (55):
APC ARL2 CDH5 CHAF1B CLDN1 CLDN10 CLDN11 CLDN14 CLDN15 CLDN16 CLDN17 CLDN18 CLDN19 CLDN2 CLDN20 CLDN22 CLDN23 CLDN24 CLDN25 CLDN3 CLDN4 CLDN5 CLDN6 CLDN7 CLDN8
CLDN9 CTNNA1 DLG1 ECT2 ESAM FBF1 FRMPD2 GRHL2 LOC100288814 MARVELD2 MARVELD3 MICALL2 OCEL1 OCLN PAK2 PARD3 PDCD6IP PECAM1 PKN2 POF1B RAB13 RAMP2 RHOA RHOC SF3B4
SLC39A9 STRN TBCD VCL WDR1

Gene set: apical junction assembly
The formation of an apical junction, a functional unit located near the cell apex at the points of contact between epithelial cells composed of the tight junction, the zonula adherens junction and the desmosomes, by the aggregation, arrangement and bonding together of its constituents. (Gene Ontology, GO_0043297)
Link: http://amigo.geneontology.org/amigo/term/GO_0043297
